Set: KCNA6
Species: Homo sapiens
Database: Harmonizome dataset Pathway Commons Protein-Protein Interactions
Description: potassium channel, voltage gated shaker related subfamily A, member 6. Potassium channels represent the most complex class of voltage-gated ion channels from both functional and structural standpoints. Their diverse functions include regulating neurotransmitter release, heart rate, insulin secretion, neuronal excitability, epithelial electrolyte transport, smooth muscle contraction, and cell volume. Four sequence-related potassium channel genes - shaker, shaw, shab, and shal - have been identified in Drosophila, and each has been shown to have human homolog(s). This gene encodes a member of the potassium channel, voltage-gated, shaker-related subfamily. This member contains six membrane-spanning domains with a shaker-type repeat in the fourth segment. It belongs to the delayed rectifier class. The coding region of this gene is intronless, and the gene is clustered with genes KCNA1 and KCNA5 on chromosome 12. [provided by RefSeq, Jul 2008] (NCBI Entrez Gene Database, 3742)
Link: http://www.ncbi.nlm.nih.gov/gene/3742
Set type: interacting protein
Association: protein-protein associations from low-throughput or high-throughput protein-protein interaction data
Measurement: association by data aggregation

Genes (2):
HSP90AA1, HSP90AB1
